Compound: PD081646
Species: Homo sapiens
Database: Probes & Drugs

Targets (4):
- RAF1 (Raf-1 proto-oncogene, serine/threonine kinase): biochemical pActivity 8.62
- MAP2K1 (mitogen-activated protein kinase kinase 1): biochemical pActivity 8.28
- MAPK3 (mitogen-activated protein kinase 3): cellular pActivity 6.42
- MAPK1 (mitogen-activated protein kinase 1): cellular pActivity 6.42
